BL2608 (HDAC1)
Homo sapiens, Harmonizome dataset NURSA Protein Complexes

Set type: protein complex
Association: protein-protein complex associations by identification of protein in complex recovered using IP-MS
Measurement: protein complex by immuno-precipitation followed by mass spectrometry

Genes (355):
WDR5, QSER1, NOP56, INTS6, NDE1, SEPTIN2, MIDEAS, PDCD10, PCBP2, CCT5, ILF2, LMNA, EEF1A1, DDX39A, HNRNPH1, RPL17P39, TPX2, PRPF19, CDK2AP1, SP1, RPL13, RAVER1, TANC1, HSPA6, GTF2H3,
TUBB1, ZFPM1, TCP1, PRDX1, TCF20, SYNCRIP, PHF21A, PAH, HSPB1, RAD50, ZMYM3, TOP1, TRIM21, TUBB7P, TUBA1B, CDYL, ARID4B, ARID5B, ARHGEF2, ZNF516, XRCC5, CACNA1H, GATAD1, HMG20A, MSH6,
HNRNPM, CCAR2, MAGED2, DNTTIP1, RCOR3, RPL10A, NOLC1, RFC3, TMPO, HNRNPK, GAPDH, ZHX2, DIDO1, GATAD2A, RPS2, PTBP1, SAP30L, TRIP12, DHX9, ZRANB2, ZEB1, SAP130, RPL6, EXOSC4, HSPA1L,
MIER1, ZNF687, ELF2, CPSF6, RPL28, ACTL6A, XRCC6, MKI67, HDAC1, KPNA5, GTF3C2, HSPD1, HNRNPD, CCT2, REST, METTL25, HSPA9, CRBN, CSNK2A1, PGBD3, DKC1, PRPF8, EP400, SET, SNAI1,
KIF23, PRPF40A, HMG20B, APLP2, HNRNPA3, TRRAP, H2AC8, PNO1, H1-1, NCOR1, SMARCB1, NAT10, H4C16, ARID4A, MECOM, RBM15, PCBP1, SFXN3, KMT2A, HNRNPA0, H2AC15, ACTC1, VIM, EFTUD2, KDM5A,
ZMYM2, RPS18, TRERF1, SMARCA2, TOP2A, CHD5, CTBP2, KPNB1, CASZ1, TRIM28, FHL2, ACTG2, SPTAN1, RERE, RBMX, ARID2, HNRNPAB, DNAJA1, RPL15, RPS3, H2BC1, TUBA1C, RPL9, NONO, CHD4,
PRKDC, SCAF8, SRP14, KPNA2, DDX3Y, SAP30, HCFC1, RPL34, CDK9, WTAP, MBD3, GTF3C5, ZNF217, HNRNPA1, MED1, SEPTIN7, TOP2B, DDB1, GSE1, RPLP0, DSP, NUMA1, FOXK1, EHMT1, CSNK2A2,
SEPTIN9, POLR1C, DDX17, POLR2A, SIN3B, TLE3, MTA1, PLEC, RPS17, DDX52, HDAC2, RFC4, RIF1, ZMYND8, HNRNPU, PPP1R10, RNF2, MBD2, SMARCC2, SINHCAF, DIAPH3, H2BC17, HSPA1B, NUDT5, TUBB6,
EEF1A2, PUF60, MATR3, PUM1, TUBA4A, TUBB4B, HSPA8, MED27, RBM25, POLR1A, FANCI, CHD8, S100A7, PWWP2B, SPTBN1, EIF2S1, PKD1, RUVBL1, ARF1, U2AF1, RACGAP1, HRNR, RPL7A, CTBP1, ERCC6,
ING2, MTA2, CEP170, SETD1A, BBX, NUDT21, FLG, NUP153, TUBA3C, CCT7, KPNA1, MED31, IQGAP1, CHD3, DCD, CLASP2, DYNC1H1, FBL, RFX7, GATAD2B, EBNA1BP2, SAMD1, SMARCA4, NPM1, RBBP4,
ZNF592, ACTR5, SMARCA5, H2BC10, CDC73, PBRM1, RANBP2, WRN, ACTB, PARP1, MNT, EHMT2, TUBB3, SNRNP200, RPL12, SFPQ, TUBB, RPL5, ZNF148, ZNF219, EIF4A1, EMSY, TCOF1, MDC1, TUBB2A,
U2AF2, SIN3A, WIZ, RFC1, DDX5, RPS6, CKAP5, AHCTF1, PPIB, FOXK2, VBP1, RPS5, MED4, HSPA2, ELOA, RCOR1, CCT3, TP53BP1, RPL8, FLNA, CCT4, GPATCH1, HLTF, CCT6A, TNRC18,
NHP2, RPS4Y1, TAF10, CEP290, CUX1, TRPS1, SUDS3, TTF2, RRN3, KDM1A, TARDBP, POLR2H, POLR1B, CNOT11, RREB1, SUPT16H, KIFC1, HSPA5, CCT8, ING1, RPS8, RBM39, ZHX1, NOP58, GAR1,
L3MBTL3, PCMTD1, COPZ1, DDIT4, BRMS1, SEC16A, MTA3, CDK2AP2, CLASP1, VPS8, RPS3A, S100A9, RCOR2, RUVBL2, KHDRBS1, PHF12, BRMS1L, MAX, RPS24, HNRNPA2B1, RPS19, ALYREF, POLDIP3, GTF2I, HSPA1A,
CNOT1, SEC14L1, TUBA3E, ACTG1, RBBP7
